# SKUT1

Organism: Homo sapiens
Source: Harmonizome dataset CCLE Cell Line Gene CNV Profiles
Set type: cell line
Association: gene-cell line associations by copy number variation of gene across cell lines
Measurement: copy number variation by microarray

High copy number (80):
PAX2, LOC646214, FLJ20518, MIR3132, CHPF, ASIC4, SPEG, DES, GMPPA, ABCB6, ANXA1, DNPEP, RESP18, ZFAND2B, RETREG2, CNPPD1, CCKBR, ACSM2A, MIR3129, TMEM198, ATG9A, MIR153-1, DNAJB2, GLB1L, PTPRN,
ANKZF1, TUBA4A, STK16, TUBA4B, NBEAP1, STK11IP, INHA, OBSL1, COL5A2, GOLGA8T, PRKD3, NDUFAF7, QPCT, SLC44A1, GOLGA8EP, CIMAP2, HERC2P7, FAM86B2, SEZ6L, GLIDR, GOLGA6L6, USP17L4, GOLGA8CP, CHEK2P2, CNR1,
HACD3, HERC2P3, PARD3B, MUC17, ADAMTS7P1, GOLGA6L10, SLC39A5, MYL6B, MYL6, ESYT1, SMARCC2, USP17L1, NABP2, FGF7P3, RNF41, ZNF705G, MIR548AI, KRT16P2, LOC100506990, GATAD2A, COL11A1, RPL23AP7, HTR1B, REREP3, OR4N4,
CATSPER2, OR4N3P, OR4M2, CXADRP2, COL12A1

Low copy number (404):
NALF1, PALD1, SDHAF1, ALKBH6, CLIP3, THAP8, SP1, SGCG, SYNE4, CDH17, UBE2MP1, ABCC4, DELEC1, ARHGAP23, HKDC1, MIR548T, VPS8, LINC00598, APOOL, SEC22A, MCF2L, ANKRD22, SPON1, TEAD1, PHLDB2,
EIF2D, ADGRE1, GLT1D1, ISL2, BCAT1, TMEM132D, FRMPD2B, RNU6-78P, N4BP2L1, ZAR1L, TTC39C, STARD13-AS, RARA, CDC6, COL26A1, MICOS10P1, N4BP2L2-IT2, CCNA1, SERTM1, RFXAP, EXOSC8, ALG5, MAB21L1, HSPH1, RFC3,
OR51A7, ZWILCH, LINC00423, SHISA2, WIPF2, GPR12, KBTBD7, MIR320D1, KBTBD6, N4BP2L2, CCDC169, POLR1D, MEDAG, DEFA10P, FAT2, MYO3B, MTIF3, GTF3A, RASL11A, RNF6, RPL21, SNORD102, SNORA27, KL, MICU2,
MIR621, MRPS31, PDE1C, POSTN, OR7E37P, NAA16, MTRF1, SUGT1P3, ZDHHC20, MRPL57, SAP18, SKA3, WBP4, TPTE2P6, CYP4F12, LINC00547, SOHLH2, SPART-AS1, SPART, CSNK1A1L, GSX1, SUPT20H, RXFP2, MIR2681, CPAP,
METTL21C, BIVM-ERCC5, ERCC5, MIR548AS, MTMR6, TEX30, NUP58, RNF17, TEX26-AS1, PABPC3, UFM1, SELENOT, GPHN, BASP1P1, NHLRC3, MIR4305, LINC00548, LINC00332, USPL1, LINC00398, USP12, CDK8, SMIM2-IT1, AMER2, LRTM3,
LINC00366, KCTD4, MIR5006, NUFIP1, LINC00460, IL17D, EEF1AKMT1, HMGB1, ELF1, C1QTNF9, URAD, CDX2, ZMIZ1, TSC22D1-AS1, LINC00330, PROSER1, STOML3, CCDC169-SOHLH2, PDX1, METTL21EP, VWA8-AS1, AKAP11, GTF2F2, MIR4705, TPP2,
BIVM, POGLUT2, RNU6-76P, FAM216B, C1QTNF9B, PCOTH, NRAD1, SNORA31, TPT1, SLC46A3, SPATA13-AS1, SLC25A30, COG3, POMP, SLC25A15, GJB6, GJB2, GPALPP1, FOXO1, XPO4, ARGLU1-DT, PCCA-AS1, TPT1-AS1, PDS5B, PAN3-AS1,
SERP2, TSC22D1, TNFSF11, SMAD9, MTUS2-AS1, RNU6-67P, LINC00426, SLC10A2, FGF14-AS2, LINC00544, LINC00297, LINC00327, UBL3, MIR2276, DCT, EFNB2, ARGLU1, WASF3, LACC1, TMTC4, DNAJC15, MIR4306, RGCC, LINC00443, MIR4499,
COG6, ATP12A, GJA3, MIPEP, LINC00424, FGF14-IT1, CCDC122, SIAH3, BRCA2, TGDS, CBY2, TPTE2, LGALS9B, DAZ1, ZMYM2, ZIC2, ZIC5, ATP5F1EP2, VWA8, SUCLA2, MIR19A, MIR17HG, MIR19B1, MIR20A, MIR17,
MIR18A, MIR92A1, SACS, LINC00421, NUDT15, MED4-AS1, MED4, ING1, SOX21, GPR180, LIG4, GPC6-AS2, LINC00563, ZC3H13, CPB2-AS1, CPB2, RUBCNL, IRS2, MYO16-AS1, LINC00571, PAN3, ERICH6B, TPTE2P5, MYCBP2-AS1, NAXD,
NDFIP2-AS1, LINC00379, LINC00410, ACOD1, LINC00457, KATNAL1, RAP2A, ABHD13, GPC5-AS1, TNFSF13B, SPRY2, ITM2B, FGF9, ANKRD10, PRECSIT, POU4F1, RBM26, FBXL3, RBM26-AS1, BTF3P11, LINC00343, SLITRK6, IPO5, CRYL1, LATS2,
IFT88, LINC00433, SLITRK5, MIR4500, DNAJC3, CARS2, COL4A2-AS1, DCLK1, NDFIP2, TRPC4, OXGR1, LINC00359, SLITRK1, LCP1, MIR3665, TEX29, LINC00331, CLN5, OBI1, KCTD12, GGACT, LINC00351, B3GLCT, MIR622, HNRNPA1L2,
SUGT1, MBNL2, RNU6-66P, FLT3, TUBGCP3, MIR4500HG, SLAIN1, LINC00353, SOX1, SCEL, LMO7DN, ITGBL1, DZIP1, LINC00446, RNU6-52P, ODF4, ESD, CYSLTR2, MIR759, CNMD, PCDH8, UCHL3, COMMD6, NLRP2, SPACA7,
FRY, ALG11, UTP14C, MRPS31P5, NEK3, NEK5, CCDC70, MCF2L-AS1, RNU6-69P, FLT1, THSD1, RNF113B, PCDH17, DHRS12, PCCA, VPS36, MIR4703, CKAP2, DLEU7-AS1, RNASEH2B-AS1, FKSG29, MIR623, TEX26, FHIT, RBMY2EP,
UGGT2, LINC00559, RB1-DT, LHFPL6, MYCBP2, LINC00462, OLFM4, UBAC2-AS1, MIR3170, WDFY2, EIF1AY, TTTY10, LINC00442, RNASEH2B, BCORP1, TXLNGY, ATP11AUN, HTR2A, ZFHX3, ANKRD26P3, DIAPH3-AS2, TMEM236, SLC15A1, NLGN4Y, NLGN4Y-AS1,
LINC00347, LINC00381, MIR511, CTAGE11P, ATP7B, SPATA13, TM9SF2, LNX2, MIR3169, FAM124A, CTAGE10P, SERPINE3, MIR5693, MIR3613, KCNRG, TRIM13, MIR16-1, USP9Y, KLF5, PCDH20, GPR183, GPR18, PIBF1, TMSB4Y, SPRYD7,
LRCH1, GYG2P1, MRC1, MLNR
